C1orf94 (Homo sapiens): relations recorded in curated interaction databases

C1orf94 interacts with ACTN3 (BioGRID) [PMID 25416956]; AIRIM (IntAct/BioGRID) [PMID 25416956]; AKAP9 (IntAct/BioGRID) [PMID 21516116, 25416956, 31515488]; ANKRD40 (IntAct/BioGRID) [PMID 28514442, 33961781]; ATP5F1B (IntAct/BioGRID) [PMID 30021884]; ATRIP (IntAct/BioGRID) [PMID 25416956]; ATXN1 (IntAct/BioGRID/HPRD) [PMID 16713569, 25416956, 32296183, 32814053]; ATXN1L (IntAct/BioGRID) [PMID 32296183]; B2M (IntAct) [PMID 20064372]; BANP (IntAct/BioGRID) [PMID 25416956, 26871637, 31515488]; BOLA1 (IntAct/BioGRID) [PMID 25416956]; BOLA2 (BioGRID) [PMID 32296183]; BOLA2B (BioGRID) [PMID 32296183]; BOLL (IntAct/BioGRID) [PMID 25416956, 32296183]; BYSL (IntAct/BioGRID) [PMID 25416956]; CAMK2A (IntAct/BioGRID) [PMID 32296183]; CARD9 (IntAct/BioGRID) [PMID 25416956]; CARM1 (IntAct/BioGRID) [PMID 28514442]; CCHCR1 (IntAct/BioGRID) [PMID 25416956, 29892012]; CCNJL (IntAct/BioGRID) [PMID 25416956]; CDKN2D (IntAct/BioGRID) [PMID 21516116, 25416956, 31515488]; CFAP206 (IntAct/BioGRID) [PMID 21516116, 25416956]; CHERP (IntAct/BioGRID) [PMID 32296183]; CLK1 (BioGRID) [PMID 26167880]; CRK (IntAct/BioGRID) [PMID 26871637].
C1orf94 interacts with CRYBA4 (IntAct/BioGRID) [PMID 25910212]; DAB1 (IntAct/BioGRID) [PMID 25416956]; DAZAP2 (IntAct/BioGRID/HPRD) [PMID 16189514, 25416956, 32296183]; DGCR6 (BioGRID) [PMID 24722188]; DMRTB1 (IntAct/BioGRID) [PMID 21516116]; DOK6 (IntAct/BioGRID) [PMID 25416956]; DTX2 (IntAct/BioGRID) [PMID 25416956]; FAM168A (IntAct/BioGRID) [PMID 25416956]; FBXW5 (BioGRID) [PMID 33961781]; FHL3 (IntAct/BioGRID) [PMID 32296183]; GCC1 (IntAct/BioGRID) [PMID 21516116, 25416956]; GLUL (IntAct/BioGRID) [PMID 28514442, 33961781]; GORASP2 (IntAct/BioGRID) [PMID 25416956, 29892012, 32296183]; GRB2 (IntAct/BioGRID) [PMID 25416956]; GSE1 (IntAct/BioGRID) [PMID 25416956, 29892012, 32296183]; HERC4 (IntAct/BioGRID) [PMID 28514442, 33961781]; HGS (IntAct/BioGRID) [PMID 26871637, 30886144]; HNRNPF (IntAct/BioGRID) [PMID 25416956, 32296183]; HSF2BP (IntAct/BioGRID) [PMID 32296183]; HSPA8 (IntAct/BioGRID) [PMID 28514442]; HSPD1 (BioGRID) [PMID 33961781]; HTT (IntAct) [PMID 32814053]; INTS11 (IntAct/BioGRID) [PMID 32296183]; IPO11 (IntAct/BioGRID) [PMID 25416956]; KLHL32 (IntAct/BioGRID) [PMID 25416956].
C1orf94 interacts with KRTAP6-2 (IntAct/BioGRID) [PMID 32296183]; KRTAP7-1 (IntAct/BioGRID) [PMID 32296183]; KRTAP8-1 (IntAct/BioGRID) [PMID 32296183]; LCE2C (IntAct/BioGRID) [PMID 32296183]; LMO2 (IntAct/BioGRID) [PMID 25416956]; LONP1 (BioGRID) [PMID 33961781]; MAGED1 (IntAct/BioGRID) [PMID 25416956]; MAPK1IP1L (IntAct/BioGRID/HPRD) [PMID 16189514, 25416956, 32814053]; MAPK9 (IntAct/BioGRID) [PMID 25416956]; MEIS2 (IntAct/BioGRID) [PMID 25416956]; MMADHC (IntAct/BioGRID) [PMID 28514442, 33961781]; MVP (BioGRID) [PMID 24722188]; NFKBID (IntAct/BioGRID) [PMID 25416956, 31515488, 32296183]; NGB (IntAct/BioGRID) [PMID 25416956]; NIF3L1 (IntAct/BioGRID) [PMID 28514442, 33961781]; NR3C1 (BioGRID) [PMID 27803151]; OAZ3 (IntAct/BioGRID) [PMID 25416956, 31515488]; OIP5 (IntAct/BioGRID) [PMID 25416956, 32296183]; PITX1 (IntAct/BioGRID) [PMID 24722188]; PLA2G10 (IntAct/BioGRID) [PMID 32296183]; PLEKHB2 (IntAct/BioGRID) [PMID 25416956, 32296183]; PLSCR4 (IntAct) [PMID 31515488]; PRKAG1 (IntAct/BioGRID) [PMID 25416956]; PROP1 (IntAct/BioGRID) [PMID 32296183]; PRR20A (BioGRID) [PMID 25416956, 32296183].
C1orf94 interacts with PRR20B (BioGRID) [PMID 25416956, 32296183]; PRR20C (IntAct/BioGRID) [PMID 25416956, 32296183]; PRR20D (IntAct/BioGRID) [PMID 25416956, 32296183]; PRR20E (BioGRID) [PMID 25416956, 32296183]; R3HDM2 (IntAct/BioGRID) [PMID 25416956]; RAD51D (IntAct/BioGRID) [PMID 25416956, 25910212]; RBFOX1 (IntAct/BioGRID) [PMID 24722188, 25416956]; RBFOX2 (IntAct/BioGRID) [PMID 25416956]; RBM47 (IntAct/BioGRID) [PMID 25416956, 32296183]; RBPMS (IntAct/BioGRID/HPRD) [PMID 16189514, 25416956]; RFX2 (BioGRID) [PMID 21516116]; RHOXF2 (IntAct/BioGRID) [PMID 32296183]; RIMS1 (IntAct/BioGRID) [PMID 30021884]; ROR2 (IntAct/BioGRID) [PMID 25416956, 30886144, 32296183]; RPAP1 (IntAct/BioGRID) [PMID 28514442, 33961781]; SMAP2 (IntAct/BioGRID) [PMID 25416956]; SS18L1 (IntAct/BioGRID) [PMID 32296183]; TBX6 (IntAct/BioGRID) [PMID 24722188, 25416956]; TENT5D (IntAct/BioGRID) [PMID 25416956]; TLE5 (IntAct/BioGRID) [PMID 25416956, 32296183]; TNPO2 (IntAct/BioGRID) [PMID 25416956]; TNS2 (IntAct/BioGRID) [PMID 32296183]; TSC1 (IntAct/BioGRID) [PMID 32296183]; TXNDC9 (IntAct/BioGRID) [PMID 25416956]; UBQLN2 (IntAct/BioGRID) [PMID 32296183].
C1orf94 interacts with UBQLN4 (IntAct/BioGRID/HPRD) [PMID 16713569]; USO1 (IntAct/BioGRID/HPRD) [PMID 16189514, 28514442, 33961781]; VENTX (IntAct/BioGRID) [PMID 25416956, 31515488]; VPS37C (IntAct/BioGRID) [PMID 25416956, 32296183]; YES1 (IntAct/BioGRID) [PMID 25416956].